Organism: Homo sapiens
Source: Harmonizome dataset GeneRIF Biological Term Annotations
Set type: biological term
Association: gene-biological term associations from literature-supported statements describing functions of genes
Measurement: association by literature curation

Genes (11):
- GHR (growth hormone receptor)
- GHRL (ghrelin and obestatin prepropeptide)
- HTR2C (5-hydroxytryptamine receptor 2C)
- KDR (kinase insert domain receptor)
- LEP (leptin)
- LEPR (leptin receptor)
- MECP2 (methyl-CpG binding protein 2)
- NDN (necdin, MAGE family member)
- SNORD115-1 (small nucleolar RNA, C/D box 115-1)
- TPH2 (tryptophan hydroxylase 2)
- VEGFA (vascular endothelial growth factor A)

Gene set: pws
